GO term: long-chain fatty acid transport
Species: Macaca mulatta
Database: Gene Ontology annotations
Description: The directed movement of a long-chain fatty acid into, out of or within a cell, or between cells, by means of some agent such as a transporter or pore. A long-chain fatty acid has an aliphatic tail containing 13 to 22 carbons.
Identifier: GO:0015909
Parent terms: is a fatty acid transport
Child terms with annotated genes: carnitine shuttle (3); long-chain fatty acid import into peroxisome (4); long-chain fatty acid import into cell (9); arachidonate transport (21)
Aspect: biological process
Evidence codes: IBA biological aspect of ancestor; IEA electronic annotation

Genes annotated directly (3):
- CPT1B (carnitine palmitoyltransferase 1B): involved in, IBA
- FABP3 (fatty acid binding protein 3): involved in, IBA; IEA
- FABP9 (fatty acid binding protein 9): involved in, IBA

Genes annotated directly: involved in, IEA (8):
APOE, CD36, FABP4, FABP5, MFSD2A, SLC27A1, SLC27A4, UCP2

Further genes annotated to more specific terms (33):
- ABCD1 (ATP binding cassette subfamily D member 1)
- ABCD2 (ATP binding cassette subfamily D member 2)
- ABCD3 (ATP binding cassette subfamily D member 3)
- ABCD4 (ATP binding cassette subfamily D member 4)
- ACE (angiotensin I converting enzyme)
- ACSL1 (acyl-CoA synthetase long chain family member 1)
- BDKRB2 (bradykinin receptor B2)
- CPT2 (carnitine palmitoyltransferase 2)
- DRD2 (dopamine receptor D2)
- DRD3 (dopamine receptor D3)
- DRD4 (dopamine receptor D4)
- LOC717517 (group 10 secretory phospholipase A2)
- NMUR2 (neuromedin U receptor 2)
- OC90 (otoconin 90)
- PLA2G12A (phospholipase A2 group XIIA)
- PLA2G12B (phospholipase A2 group XIIB)
- PLA2G1B (phospholipase A2 group IB)
- PLA2G2A (phospholipase A2 group IIA)
- PLA2G2C (phospholipase A2 group IIC)
- PLA2G2D (phospholipase A2 group IID)
- PLA2G2E (phospholipase A2 group IIE)
- PLA2G2F (phospholipase A2 group IIF)
- PLA2G3 (phospholipase A2 group III)
- PLA2G4A (phospholipase A2 group IVA)
- PLA2G5 (phospholipase A2 group V)
- PNPLA8 (patatin like phospholipase domain containing 8)
- PROCA1 (protein interacting with cyclin A1)
- RPS6KB1 (ribosomal protein S6 kinase B1)
- SLC25A20 (solute carrier family 25 member 20)
- SLC27A2 (solute carrier family 27 member 2)
- SLC27A5 (solute carrier family 27 member 5)
- SLC27A6 (solute carrier family 27 member 6)
- SLC2A1 (solute carrier family 2 member 1)
